MTUS1
Homo sapiens, Harmonizome dataset Pathway Commons Protein-Protein Interactions

microtubule associated tumor suppressor 1. This gene encodes a protein which contains a C-terminal domain able to interact with the angiotension II (AT2) receptor and a large coiled-coil region allowing dimerization. Multiple alternatively spliced transcript variants encoding different isoforms have been found for this gene. One of the transcript variants has been shown to encode a mitochondrial protein that acts as a tumor suppressor and partcipates in AT2 signaling pathways. Other variants may encode nuclear or transmembrane proteins but it has not been determined whether they also participate in AT2 signaling pathways. [provided by RefSeq, Jul 2008] (NCBI Entrez Gene Database, 57509)

Link: http://www.ncbi.nlm.nih.gov/gene/57509
Set type: interacting protein
Association: protein-protein associations from low-throughput or high-throughput protein-protein interaction data
Measurement: association by data aggregation

Genes (5):
- AGTR2 (angiotensin II receptor type 2)
- ORC4 (origin recognition complex subunit 4)
- HTT (huntingtin)
- UBC (ubiquitin C)
- MMS19 (MMS19 cytosolic iron-sulfur assembly component)
